Organism: Drosophila melanogaster
Source: FlyEnrichr library GO Biological Process GeneRIF Predicted zscore
Set type: genes predicted for the term from their co-expression with genes already linked to it

Genes (44):
nkd, Traf4, FRG1, Lam, MRG15, tgo, Hel25E, ptc, Su(var)3-9, Cep135, borr, Dref, Lac, Doc2, Ras85D, wls, HmgD, ci, HnRNP-K, Dcp-1, trn, smo, Fpps, ash2, robo2,
Atac2, Su(var)205, pnut, Utx, pbl, M1BP, Doc3, lwr, CtBP, Grip75, hpo, Inx3, l(2)gl, hay, Cbp80, lolal, N, HDAC1, pod1

Gene list: apical constriction (GO:0003383)
